Organism: Homo sapiens
Source: ENCORI (starBase), predicted sites supported by Argonaute CLIP-seq

Targets (1894):
AAMP, AASDHPPT, ABCA1, ABCE1, ABHD10, ABHD12, ABHD13, ABHD14B, ABHD2, ABI3BP, ABL2, ABLIM1, ABRAXAS1, AC008695.1, AC008770.4, AC012184.2, AC015813.2, AC019117.1, AC022415.2, AC026464.6, AC106886.5, AC118553.2, AC119674.2, AC244197.3, ACADSB,
ACBD3, ACOT9, ACSL3, ACSL4, ACTN4, ACTR2, ACVR1C, ADAM9, ADAR, ADCY3, ADCY9, ADD3, ADGRL4, ADIPOR1, ADIPOR2, ADPGK, ADRB2, AEBP2, AFAP1, AFF3, AFF4, AFG3L2, AGL, AGO1, AGPAT5,
AGPS, AHCYL1, AHNAK, AHR, AHRR, AIRIM, AK2, AK3, AK4, AKAP11, AKAP13, AKAP6, AKR1B1, AKT3, AL136295.5, AL592490.1, ALCAM, ALDH18A1, ALDH2, ALG8, ALKBH5, ALS2, AMD1, AMMECR1, AMMECR1L,
ANAPC13, ANAPC16, ANGEL1, ANK1, ANKFY1, ANKIB1, ANKRD1, ANKRD11, ANKRD12, ANKRD28, ANKRD46, ANKRD52, ANKS1A, ANKS6, ANP32E, ANPEP, ANTXR2, ANXA4, AP000356.5, AP001273.2, AP001931.2, AP1G1, AP1S1, AP2M1, AP3B1,
APBB2, APCDD1, API5, APLN, APLP2, APOB, AQP3, AQR, AR, ARCN1, ARF1, ARF6, ARFIP2, ARHGAP12, ARHGAP24, ARHGAP29, ARHGAP31, ARHGDIB, ARHGEF10, ARHGEF11, ARHGEF12, ARID1A, ARID2, ARID3A, ARID4A,
ARID5B, ARIH1, ARIH2, ARL10, ARL4A, ARL5B, ARL6IP1, ARL8A, ARLN, ARMC1, ARMCX1, ARMCX2, ARPC1B, ARPC5, ARPIN, ARPP19, ARRDC4, ASAP1, ASAP2, ASB8, ASH2L, ASPNAT, ATF1, ATF2, ATF6,
ATG14, ATP10D, ATP11A, ATP1B1, ATP2B1, ATP2B2, ATP2B4, ATP5MF, ATP5MJ, ATP6AP2, ATP6V0A2, ATP6V0B, ATP6V0D1, ATP6V0E1, ATP6V1B2, ATP9A, ATRX, ATXN1, ATXN1L, ATXN7L1, AUTS2, AVL9, AZIN1, B3GALNT2, B3GALT6,
B3GAT2, B4GALT1, BACE2, BAG4, BAG5, BASP1, BAZ1A, BAZ2A, BBX, BCAS2, BCAT1, BCL10, BCL2, BCL2L2-PABPN1, BCL7A, BCLAF1, BEND4, BGN, BHLHE40, BICD2, BLCAP, BLZF1, BMP2, BMPR2, BPNT2,
BRD4, BRIX1, BRPF1, BRWD1, BRWD3, BSG, BTBD1, BTBD10, BTBD7, BTG1, C11orf58, C18orf32, C19orf12, C5orf15, C5orf24, C6orf120, C6orf62, C6orf89, C8orf33, C9orf72, C9orf78, CA12, CADM3, CALM1, CALM3,
CALR, CAMK4, CAMSAP1, CAMSAP2, CAMTA1, CAND1, CANT1, CANX, CAPRIN1, CAPZA1, CAPZA2, CARD8, CARHSP1, CASC3, CASP2, CASP8, CAV2, CAVIN3, CBFB, CBL, CBX5, CCDC47, CCDC50, CCDC6, CCDC71,
CCDC80, CCDC82, CCDC86, CCDC9B, CCL2, CCNA2, CCND1, CCND2, CCNE2, CCNF, CCNG1, CCNH, CCNJ, CCNK, CCSAP, CD44, CD46, CD59, CD70, CD74, CDC14A, CDC23, CDC27, CDC42, CDC42BPA,
CDC42SE1, CDC42SE2, CDC50A, CDC7, CDCA8, CDH11, CDH13, CDIPT, CDK12, CDK13, CDK16, CDK2AP1, CDK6, CDKN1A, CDKN1B, CDKN2AIP, CDYL, CDYL2, CEBPG, CELF1, CEMIP, CEMIP2, CENPO, CEP120, CEP170,
CEP192, CEP20, CEP350, CEP78, CEP97, CERS2, CERS6, CGAS, CGGBP1, CH25H, CHD2, CHIC1, CHL1, CHMP1A, CHMP3, CHP1, CHRNE, CHSY1, CHUK, CIAO1, CIP2A, CISD1, CISH, CIT, CITED2,
CKAP4, CKAP5, CLASP1, CLCN3, CLDN12, CLDND1, CLIP4, CLNS1A, CLOCK, CLSPN, CLSTN3, CMIP, CMPK1, CNEP1R1, CNKSR3, CNOT1, CNOT6, CNOT6L, CNOT7, CNOT9, CNRIP1, COG3, COG8, COL21A1, COL3A1,
COL4A1, COL4A4, COL5A1, COL5A2, COPB1, COQ10B, CPEB3, CPED1, CPNE3, CPSF2, CPSF6, CPSF7, CREB3L2, CREBBP, CREBZF, CRIM1, CRK, CRKL, CROT, CRTAP, CSF2RB, CSMD1, CSNK1A1, CSNK1G3, CSRNP3,
CSTB, CTC1, CTDSPL, CTH, CTNND1, CTTNBP2NL, CUL4A, CUL4B, CXCL12, CXCL5, CYB5B, CYB5D1, CYBRD1, CYP1B1, CYP51A1, CYREN, CYRIB, CYTL1, DAB2, DAD1, DAP, DAZAP2, DBT, DCAF17, DCAF5,
DCAF7, DCTD, DCTN1, DCTN5, DCUN1D4, DCUN1D5, DDAH1, DDX17, DDX18, DDX19A, DDX21, DDX3X, DDX55, DDX6, DEK, DENND10, DENND4C, DENND5A, DENND5B, DESI2, DGKE, DHCR24, DHCR7, DHTKD1, DHX40,
DIAPH1, DICER1, DIRAS2, DIXDC1, DLC1, DLG2, DMXL1, DNAAF5, DNAJA2, DNAJB1, DNAJB5, DNAJB6, DNAJC16, DNMBP, DNMT3A, DOCK3, DOCK5, DPP9, DPYSL2, DR1, DSE, DSEL, DSG2, DTX3L, DUS1L,
DUSP2, DUSP3, DUT, DVL3, DYNLT1, DYRK1A, E2F3, E2F7, EBPL, ECHDC1, ECT2, EDEM1, EDIL3, EDNRA, EEA1, EEF1E1, EEF2, EEF2K, EEIG2, EFHC1, EFHD1, EFNA1, EFNA3, EFNA5, EFR3A,
EGFR, EHD1, EHD4, EIF1AX, EIF2AK1, EIF2AK2, EIF2AK3, EIF2S1, EIF3A, EIF3B, EIF4H, EIF5A2, ELAVL2, ELF1, ELK3, ELL, ELL2, ELP6, EML4, EMP1, ENAH, ENTPD4, EPAS1, EPDR1, EPG5,
EPS15, EPSTI1, ERBIN, ERCC6, ERGIC1, ERLIN1, ERO1A, ESYT2, ETF1, ETNK1, ETV1, EXD2, FADS1, FADS2, FAM114A2, FAM117A, FAM120A, FAM120AOS, FAM168B, FAM174A, FAM177A1, FAM199X, FAM222B, FAM241A, FAM3C,
FAM91A1, FANCC, FAR1, FBN1, FBRS, FBXL3, FBXL5, FBXO28, FBXO33, FBXO40, FBXW2, FCHO2, FEM1C, FEZ1, FGB, FGF5, FGFR3, FHL1, FIGN, FITM2, FJX1, FKBP11, FKBP14, FKBP5, FLCN,
FLNA, FLOT2, FMNL2, FMNL3, FN1, FNBP1, FNDC3A, FNDC3B, FNIP1, FOSL2, FOXK1, FOXK2, FOXN2, FOXO1, FOXRED2, FRMD4B, FSCN1, FTO, FUBP1, FXR1, FYN, FYTTD1, FZD4, G3BP1, GABPA,
GALC, GALNT1, GALNT10, GALNT7, GANAB, GAS1, GATA6, GATAD1, GATAD2A, GATAD2B, GCFC2, GDA, GET4, GFOD2, GIT2, GJC1, GLCE, GLO1, GLRB, GLS, GLYR1, GNA12, GNA13, GNAI1, GNAQ,
GNB4, GNG12, GNG2, GNPDA1, GNS, GOLGA1, GOLGA4, GOLGB1, GOLM2, GOLPH3, GOSR1, GOSR2, GPALPP1, GPATCH11, GPATCH2L, GPATCH8, GPBP1, GPCPD1, GPD2, GPRC5A, GRAMD2B, GRAMD4, GRB10, GRB2, GRIA1,
GRK3, GRK6, GRPEL1, GSE1, GSKIP, GSTK1, GTF2A1, GTF2B, GTF2H1, GTF3C1, GTPBP10, GTPBP2, GUCY1A2, GUF1, GYG1, GYG2, H2AZ2, H3-3B, H3-5, HACD2, HACE1, HAUS2, HAUS6, HDIP1, HEATR1,
HEBP1, HECA, HECTD3, HEG1, HELLS, HELZ, HEMK2, HIF1AN, HIF3A, HIKESHI, HIPK2, HMG20B, HMGB1, HMGB3, HMGCR, HMGN4, HMGXB4, HNRNPA0, HNRNPA2B1, HNRNPD, HNRNPH1, HNRNPH2, HNRNPU, HOMER2, HOOK3,
HPS3, HS2ST1, HS6ST2, HSDL2, HSPD1, HSPH1, HTATIP2, HYAL3, HYCC2, HYOU1, IBA57, ICMT, IDS, IER2, IFIT2, IFNLR1, IGF2BP1, IGF2BP3, IGF2R, IGFBP5, IL17RD, IL18RAP, IL6R, IL6ST, IMPACT,
INO80D, INPPL1, INSIG1, INSR, IPCEF1, IPO7, IPO9, IQSEC1, IRAG1, IREB2, IRF9, ISCU, IST1, ITGA3, ITGA6, ITGB8, ITM2B, ITPR1, ITSN1, JADE3, JCAD, JMJD1C, JPT2, JTB, KANK1,
KAT6A, KAT7, KBTBD11-OT1, KCMF1, KCNJ10, KCNMB4, KCNS3, KCTD10, KCTD12, KCTD20, KDELR2, KDELR3, KDM3B, KDM7A, KHNYN, KHSRP, KIAA0232, KIAA0319L, KIAA1549, KIAA1549L, KIF11, KIF14, KIF1A, KIF21A, KIF23,
KIF4A, KIF5A, KIF5C, KIRREL1, KITLG, KLF12, KLF3, KLF9, KLHDC3, KLHL15, KLHL2, KLHL24, KLHL5, KMT2A, KMT2C, KMT2E, KMT5B, KPNA3, KPNA6, KPNB1, KRAS, KRIT1, KRR1, KRT10, L3MBTL3,
LACC1, LAMA4, LAMP2, LANCL1, LAPTM4A, LARP4, LATS1, LATS2, LBR, LCLAT1, LCOR, LCP1, LDB1, LDB2, LDB3, LETM1, LGALS8, LGR4, LHFPL2, LIFR, LIMD1, LIN7C, LMAN1, LMBR1, LMBRD1,
LMBRD2, LMNB2, LNPEP, LNPK, LOX, LPGAT1, LPIN2, LPP, LRATD1, LRCH2, LRP8, LRRC58, LRRC59, LRRFIP1, LSM4, LTBP2, LTN1, LUC7L2, LYAR, LYVE1, M6PR, MACIR, MACROD2, MACROH2A1, MAD2L1BP,
MAEA, MAMLD1, MAN1A1, MANBA, MAP1B, MAP1LC3B, MAP2, MAP3K1, MAP3K14, MAP4, MAP7, MAPK1, MAPK8, MAPK8IP3, MAPKAP1, MARCHF6, MARK1, MARS2, MAT2A, MAT2B, MATR3, MAX, MBLAC2, MBNL1, MBNL2,
MBNL3, MCAM, MCC, MCFD2, MCL1, MCU, MDM4, MDN1, MECOM, MECP2, MED1, MED14, MED17, MED8, MEF2D, METTL16, METTL8, MEX3C, MFF, MFN1, MFN2, MGAT3, MGLL, MIB1, MICU3,
MID1, MIDN, MIEF1, MIER1, MIER3, MIGA1, MINDY2, MIOS, MIS12, MITF, MKLN1, MKRN1, MLEC, MLF2, MLLT1, MLLT3, MLXIP, MME, MMP1, MMP16, MMP2, MOB3A, MOB3B, MOB4, MON2,
MORC3, MPRIP, MPZL1, MPZL2, MPZL3, MRPL19, MRPL50, MRPS2, MSANTD4, MSL1, MSX2, MTAP, MTDH, MTERF4, MTF1, MTF2, MTFMT, MTMR10, MTMR12, MTMR4, MTMR6, MTPAP, MTPN, MTURN, MVB12B,
MXD1, MXI1, MXRA7, MYADM, MYBL1, MYCBP2, MYCN, MYDGF, MYO5A, MYO6, MYORG, MYSM1, MYZAP, N4BP1, NAA10, NAA15, NAA25, NAA38, NAA50, NABP1, NACC1, NADK2, NAMPT, NAP1L1, NAP1L4,
NAV1, NAV2, NBN, NCEH1, NCOA3, NCOA7, NCR3LG1, NDFIP2, NDUFAF3, NDUFAF5, NDUFC2, NECTIN3, NEFH, NEK7, NEMP1, NETO2, NEXMIF, NF1, NFAT5, NFATC2IP, NFIA, NFIB, NFIC, NFIX, NFYA,
NHLRC2, NHP2, NHSL3, NIPA1, NKAP, NLGN4Y, NLK, NMNAT1, NMNAT2, NOTCH2, NPAT, NPEPPS, NPHP4, NPTN, NPTX1, NR1D2, NR2C2, NR5A2, NRAS, NREP, NRIP1, NRP1, NRXN3, NSD1, NSD2,
NSUN2, NT5DC2, NTRK2, NUAK1, NUCB1, NUCKS1, NUDT15, NUDT19, NUDT3, NUFIP2, NUP107, NUP153, NUP210, NUP58, NUP62, NUS1, OGT, OLFM3, OLR1, OPALIN, OSBPL11, OSBPL8, OTUD1, OTUD4, OXR1,
P2RX4, P2RY1, P3H2, P4HA1, PABPC4L, PABPN1, PAFAH1B1, PAK2, PALS1, PAM, PANX1, PAPOLA, PAQR3, PAQR4, PARP9, PARVA, PAWR, PBX1, PBXIP1, PCDH20, PCDH9, PCDHA1, PCDHA10, PCDHA11, PCDHA12,
PCDHA13, PCDHA2, PCDHA3, PCDHA4, PCDHA5, PCDHA6, PCDHA7, PCDHA8, PCDHA9, PCDHAC1, PCDHAC2, PCGF5, PCMTD1, PCMTD2, PDAP1, PDCD4, PDCD6-AHRR, PDCL, PDE12, PDE3A, PDE4B, PDF, PDGFA, PDGFB, PDGFC,
PDIK1L, PDLIM5, PDLIM7, PDP2, PDPK1, PDPR, PDS5B, PDSS1, PDXK, PEDS1-UBE2V1, PEG10, PEG3, PER3, PEX11B, PFKFB3, PFKP, PGR, PGRMC2, PHACTR2, PHACTR4, PHC3, PHF1, PHF13, PHF6, PHF8,
PHLDA1, PHLDB2, PI15, PICALM, PIGM, PIGN, PIK3R1, PIM3, PIN1, PITPNA, PITPNB, PITPNM3, PJA2, PKN2, PKNOX1, PLAC8, PLAG1, PLAGL2, PLAU, PLCXD3, PLEKHA1, PLEKHA3, PLEKHB2, PLPBP, PLPP3,
PLPP5, PLSCR3, PLXNA2, PMAIP1, PMEPA1, PMP22, PNISR, PNRC2, PODXL, POFUT3, POLD3, POLDIP3, POLQ, POLR1D, POLR1G, POLR2M, POMP, POU2F1, POU3F2, PPAN, PPARD, PPARGC1B, PPCS, PPFIA1, PPIC,
PPIL4, PPM1A, PPM1B, PPM1G, PPME1, PPP1CC, PPP1R12A, PPP1R12B, PPP1R15B, PPP1R2, PPP1R8, PPP2CB, PPP2R5C, PPP4R2, PPP6R1, PPTC7, PRDM2, PRDM6, PRDX6, PREPL, PRKAB2, PRKACB, PRKCE, PRKCH, PRKD1,
PRKDC, PRLR, PRMT2IP, PROSER1, PROX1, PRP4K, PRPF40A, PRRC2C, PRRG1, PRRX1, PRTG, PRXL2A, PRXL2C, PSD3, PSEN1, PSMC2, PSMD12, PSME3, PSMF1, PTAR1, PTBP2, PTBP3, PTEN, PTGFRN, PTPN11,
PTPN4, PTPRB, PTPRC, PTPRE, PTPRF, PTPRG, PTPRT, PTX3, PUM2, PUS7L, PVR, PWP1, PWWP2A, PXDN, PXK, PXN, PYCR1, PYGO2, QKI, QRICH1, QSOX1, QSOX2, R3HDM4, RAB10, RAB11FIP1,
RAB14, RAB21, RAB23, RAB29, RAB2A, RAB3B, RAB4A, RAB5A, RAB6A, RAB7A, RABEP1, RABGAP1L, RABL3, RACK1, RAD18, RAD23B, RAI14, RALA, RALGPS2, RANBP1, RAP1A, RAP1B, RAP2A, RAP2B, RAPGEF5,
RAPGEF6, RARA, RARB, RASA1, RASSF2, RB1CC1, RBBP7, RBBP8, RBM23, RBM26, RBM27, RBM3, RBM39, RBM7, RBM8A, RBMS1, RBMS3, RBPJ, RBPMS, RBSN, RC3H1, RC3H2, RCAN2, REEP4, RELCH,
RELL1, RETREG1, RETREG2, RETREG3, REV3L, RFC1, RFK, RFLNB, RGP1, RGS4, RGS5, RHOBTB3, RHOQ, RHOT1, RICTOR, RIF1, RIMOC1, RIMS4, RIPOR2, RIT1, RLIM, RMI2, RND3, RNF122, RNF138,
RNF141, RNF150, RNF169, RNF185, RNF215, RNF217, RNF38, RNF40, RNPS1, ROBO1, ROCK1, RORA, RP2, RPA2, RPF1, RPH3A, RPL14, RPL17-C18orf32, RPL22, RPRD1A, RPRD1B, RPS10-NUDT3, RPS6KA2, RPS6KA3, RPS6KB1,
RRAGA, RRAGD, RRAS2, RREB1, RSF1, RSPRY1, RTCB, RUNX1, RWDD4, RYBP, S1PR2, S1PR3, SALL1, SAMD10, SAMD9L, SARS1, SASH1, SATB2, SBDS, SCAF11, SCAMP5, SCD, SCML1, SCML2, SCN2A,
SCN3A, SCNN1A, SCP2, SCRN1, SCYL2, SDC4, SDCBP, SDHD, SEC11A, SEC14L5, SEC24A, SEC31A, SEC61A1, SEC63, SECISBP2, SEH1L, SEL1L, SELENOI, SELENON, SELENOT, SEMA3A, SEMA6A, SENP2, SENP6, SEPHS1,
SEPTIN10, SEPTIN11, SERINC1, SERP1, SERPINB9, SERPINE1, SESN3, SESTD1, SETD4, SETD5, SETD7, SETDB2, SETX, SF3A1, SF3B1, SF3B4, SFRP1, SFXN1, SGCE, SGMS1, SGO2, SGPL1, SGPP1, SGTB, SH2B3,
SH2D1B, SH2D3C, SH3BP2, SH3BP5, SH3PXD2A, SHE, SHOC2, SHPRH, SIK1, SIKE1, SIN3A, SIRT1, SIX1, SKA2, SKP1, SLAIN2, SLAMF6, SLC10A3, SLC11A2, SLC16A1, SLC16A2, SLC16A6, SLC1A1, SLC20A2, SLC22A23,
SLC23A2, SLC25A24, SLC25A36, SLC26A2, SLC29A3, SLC2A10, SLC2A13, SLC30A4, SLC30A7, SLC35A5, SLC35E2B, SLC35F1, SLC35F2, SLC35G1, SLC37A4, SLC38A7, SLC39A14, SLC39A9, SLC40A1, SLC44A1, SLC4A7, SLC5A3, SLC6A6, SLC6A8, SLC71A1,
SLC7A1, SLC7A11, SLC7A6, SLC8A1, SLF2, SLIT1, SLK, SLPI, SMAD2, SMAD5, SMAD6, SMARCAD1, SMARCC1, SMCO4, SMIM7, SMPD1, SMURF2, SNAI2, SNAP29, SNAP47, SNCA, SNIP1, SNRNP25, SNRNP35, SNRPD3,
SNTB1, SNTB2, SNW1, SNX11, SNX13, SNX16, SNX27, SNX30, SNX9, SOCS5, SOCS6, SORBS3, SORL1, SORT1, SP1, SP2, SP3, SP4, SPAG9, SPARC, SPART, SPCS1, SPCS3, SPIN1, SPIRE1,
SPOPL, SPRED1, SPRING1, SPRY4, SPRYD3, SPTBN1, SPTLC2, SPTSSA, SPTY2D1, SRC, SRCAP, SREBF2, SREK1, SREK1IP1, SRF, SRGAP2, SRPRB, SRRM1, SRSF1, SRSF10, SRSF3, SRSF7, SSR3, SSRP1, SSX2IP,
ST3GAL2, STAG2, STAM, STAM2, STARD3, STAT1, STAU1, STAU2, STC1, STC2, STIM2, STIMATE, STK17B, STK26, STK38, STK4, STOM, STRN, STX11, STX7, STXBP1, STXBP3, STXBP5, SUCLA2, SUCO,
SUMO1, SUMO2, SUN1, SUPT7L, SUSD6, SUV39H2, SVIL, SYAP1, SYBU, SYF2, SYN2, SYNJ1, SYNM, SYNPR, SYT1, TACC1, TAF11, TAF2, TAF4, TAL1, TANC2, TAOK3, TAX1BP1, TBC1D10B, TBC1D12,
TBC1D4, TBC1D9, TBCA, TBCEL, TBL1XR1, TBX3, TCAF1, TCF3, TCF4, TCIM, TEAD1, TENT4B, TET3, TEX261, TFDP2, TFPI, TGIF2, TGOLN2, THAP10, THBS1, THOC2, THSD4, THUMPD1, TIMCC, TIMM21,
TIMP2, TIPARP, TJAP1, TK1, TLCD3A, TLCD4, TLK1, TM2D3, TMBIM6, TMCC3, TMED10, TMED2, TMED4, TMED7, TMEM109, TMEM123, TMEM14C, TMEM165, TMEM167A, TMEM168, TMEM184B, TMEM184C, TMEM237, TMEM245, TMEM248,
TMEM255A, TMEM256-PLSCR3, TMEM259, TMEM263, TMEM39A, TMEM43, TMEM45A, TMEM68, TMEM87A, TMEM97, TMEM9B, TMF1, TMOD2, TMOD3, TMPO, TMSB4X, TMTC2, TMTC3, TMX4, TNFAIP8, TNFRSF10B, TNFRSF10D, TNFRSF11B, TNFRSF1B, TNFSF10,
TNKS, TNPO1, TNRC6A, TNRC6B, TOB2, TOMM22, TOMM40L, TOMM70, TOP1, TOP2A, TOPBP1, TOR1AIP1, TOR1AIP2, TOR1B, TOX4, TP53I13, TP53INP1, TP53INP2, TPM3, TPP1, TRA2B, TRAF7, TRAK1, TRAK2, TRAM1,
TRAPPC10, TRIB1, TRIM2, TRIM23, TRIM36, TRIM37, TRIM4, TRIO, TRMT11, TRNP1, TRNT1, TRPC1, TSC22D1, TSC22D3, TSEN15, TSHZ3, TSKU, TSN, TSPAN3, TSPAN7, TSPO, TSR1, TTBK2, TTC19, TTC31,
TTC9, TTLL7, TUBB4A, TUBD1, TUBGCP3, TULP4, TUSC1, TWF1, TWSG1, TXLNG, TXN, TXN2, U2SURP, UBA52, UBA6, UBC, UBE2A, UBE2D2, UBE2L3, UBE2N, UBE2R2, UBE2V1, UBE2W, UBE2Z, UBE3A,
UBE3C, UBE4A, UBFD1, UBL3, UBP1, UBQLN2, UBR3, UBR7, UBXN7, UFM1, ULK1, UMAD1, UNG, UNKL, UQCC1, UQCRFS1, URB2, URI1, URM1, USF3, USP14, USP22, USP31, USP33, USP53,
USP6NL, USP7, USP8, USP9X, VAMP2, VAMP3, VAMP4, VAMP7, VAMP8, VANGL1, VASH1, VAT1, VAT1L, VCF1, VCL, VDAC1, VGLL3, VIM, VMP1, VPS13B, VPS35, VPS37A, VPS4B, VSTM2L, VTI1A,
WAPL, WASF2, WASF3, WASHC4, WASL, WBP11, WBP1L, WDFY3, WDR11, WDR36, WDR45B, WDR7, WDR89, WDTC1, WEE1, WIPF2, WWP2, WWTR1, XBP1, XIAP, XPO1, XPO4, XRCC5, XRN1, YAP1,
YDJC, YLPM1, YME1L1, YOD1, YPEL2, YWHAB, YWHAQ, ZBED4, ZBTB10, ZBTB18, ZBTB2, ZBTB21, ZBTB33, ZBTB38, ZBTB39, ZBTB44, ZBTB6, ZC3H12C, ZC3H14, ZC3H15, ZC3H6, ZCCHC2, ZCCHC24, ZDBF2, ZDHHC2,
ZDHHC20, ZDHHC21, ZDHHC7, ZER1, ZFAND5, ZFHX3, ZFP36L1, ZFP41, ZFP82, ZFP91, ZFPM2, ZHX1, ZIC5, ZKSCAN1, ZKSCAN8, ZMAT3, ZMPSTE24, ZMYND8, ZNF10, ZNF117, ZNF12, ZNF138, ZNF140, ZNF146, ZNF148,
ZNF185, ZNF189, ZNF197, ZNF200, ZNF207, ZNF217, ZNF264, ZNF267, ZNF275, ZNF280B, ZNF281, ZNF284, ZNF292, ZNF317, ZNF441, ZNF445, ZNF451, ZNF460, ZNF490, ZNF503, ZNF512, ZNF516, ZNF518A, ZNF518B, ZNF521,
ZNF532, ZNF543, ZNF559, ZNF626, ZNF638, ZNF664, ZNF667, ZNF704, ZNF714, ZNF738, ZNF766, ZNF791, ZNF81, ZNF844, ZNF92, ZNHIT6, ZRANB2, ZSWIM3, ZYX

microRNA: hsa-miR-488-3p
